Organism: Homo sapiens
Source: Enrichr library Jensen DISEASES
Set type: genes associated with a disease
Resource: http://diseases.jensenlab.org/

Genes (14):
RPL11 RPL15 RPL26 RPL35A RPL5 RPS10 RPS17 RPS19 RPS24 RPS26 RPS28 RPS29 RPS7 TSR2

Gene list: Diamond-Blackfan anemia
